Gene set: layer 5 of CCx
Species: Mus musculus
Database: Enrichr library Allen Brain Atlas
Set type: genes expressed above or below the brain average in a brain structure
Resource: http://www.brain-map.org/

Up-regulated or higher (301):
Naa25 Dkkl1 ZNF43 Vhl Ppp1r27 Brd1 Dedd Fer Lratd2 Sulf2 Trmt1 Gtpbp4 Kcnq5 Ephb6 Ube4a Rdm1 Ppwd1 Bltp3b C9ORF131 Nudt4 Bank1 Utp4 Ferd3l Cpeb2 Usp37
Htatip2 Nfix Fbxl2 Rbm6 Spock1 Ppp2r2c Smpd1 Klhl21 Or4e2 Ly9 Septin3 Wnt16 Lama4 Pak4 Elp1 Il11ra1 Maf1 Tulp3 Mtmr6 Clcn2 Bbs1 Gng12 Frmpd4 Grk6 Usp32
Tox Abcb6 Slc15a4 Grm3 Ankrd39 Gins1 Hip1r Rack1 Clec4a2 LOC100129924 Tmed9 Apbb1 Cxcl2 Adgrf1 Sft2d1 Ccdc124 Wdr48 Zmym2 Stx7 Rab11fip4 Socs3 Ints12 Ctdp1 Cnrip1 Slc7a1
Nudt16 Nt5c Chst7 Mpzl3 Susd5 Cpsf1 Dydc2 Atxn1 Trim32 Ebi3 Ube2d1 Arhgap32 Psd3 Pmpca Prickle1 Pdlim1 Anks6 Myl4 ZNF292 Slu7 D130043K22Rik Shisa5 Atp5mk Nudt18 Mbd2
Psme4 Pcdha11 B3galt1 Cdipt Uap1 Npc1l1 Rock2 Satb1 Alas2 Bysl C9ORF16 Bak1 C17ORF75 Top2b Bsn Cacnb4 Rer1 Sgtb Ptprh Bmf Slfn5 Tmem64 Rab26 Fubp3 Srpx
Cort Lsm11 Actr8 Eif2s2 Nlrc3 Crkl Arhgap25 Taf15 Bpnt1 Wnt10a Nlgn1 Erg Ndufa2 Amt Dnajc13 Zfp365 Osbpl3 Wipf2 Gnl2 Apba2 Trim21 ZNF790 Atrx Ncbp2 Pcdha12
Zbtb7a Dennd5b Cd34 H2ac15 Dusp3 Cdk2 Strbp Ogfod2 Sdk2 Wbp2 Ipo5 Bmp3 Serpina12 Cd3g SLCO1A2 Brd9 C19ORF53 Arid3b KIAA1549L Lactb2 Cog3 Cdk13 Tmem127 Ppm1k Ssbp3
Zfp661 Sfxn3 Tbk1 Cd2ap Rnpep Ndufc2 Igsf9b Hivep1 Psmc2 Ppp6c C2ORF44 Ndufb9 Taf9 Col12a1 Hspa4 Nsd3 Mrpl48 Mical3 Galnt14 Fcer1a Ccdc125 Chsy3 Wipi2 Sag Plpp7
Atf6 Atxn7l3b Cyb5r4 Vmp1 Mbip Hspbp1 Slc3a2 Tbc1d24 Rhbdl3 Ube2z Heatr1 Ulk3 Ntaq1 Cdc37l1 Phf5a Rnf186 Dip2b ZNF839 Snx25 Ppid Kcnh7 KIAA1462 Rbm18 Ldb2 Ndst3
Tfr2 Nr4a1 Zmat2 Wdr45 Msl3 Lamc2 Hcfc2 Armc1 Ptp4a3 Trak2 Dkk3 Adam10 Ddx50 C4ORF46 St6gal2 Pak1ip1 Kctd20 Satb2 Tjap1 Gspt2 Syk Abhd14a Aqp8 Dusp7 Chrna2
Syngr1 Xpnpep1 Pik3ca Tmem175 Susd4 Bsdc1 Eif2b5 Smyd3 Cdyl2 SLC35E2B Mst1r Evi5 Tmeff1 Creg2 Fam117b Chmp4c Pcdha6 Tshr Ltk Doc2a Gadl1 Ostm1 Ppt1 Morn1 Gfra2
Adra1d Pygm Cdh11 Syf2 Tpd52 Ppil1 Higd1c Capn5 Usp14 Cggbp1 Klhl34 Tmem74 Papss1 Mybl1 Cdk2ap2 Tesk1 Ints7 Tmem121 Or4n5 Eipr1 Ube2k Blvrb Tmem63c Gnl1 Fabp3
Keap1

Down-regulated or lower (300):
Inpp4b, Tekt1, Tgif1, Nfkbie, Hand1, Cdh22, Rcbtb2, Rhod, Pkp1, C3, Ece2, C6ORF165, Lamb2, Tbrg4, Dcdc2a, Card9, Zdhhc20, Sdc4, Tmem125, C11ORF53, Kifc1, Socs6, Tmem120b, Col11a1, Cd5,
Slc16a4, UGT1A3, Slc41a3, Rassf8, Itih3, C10ORF76, Ccrl2, Zfp354a, Nlrp5, Rnf222, Tmem53, Mep1b, Arhgap24, Vat1, G3bp1, Mmp11, Lgals8, Slfnl1, Kmt5c, DUSP13, Spag1, Clic6, Aqp4, Trpc7, Rcan3,
Sdc2, Mid1ip1, Ublcp1, C19ORF47, Bcl7c, C8ORF4, Cox10, Zbtb48, Dlk1, Adh7, Ccdc137, Qpct, Gabrq, Tacr3, Accs, Mepe, Cideb, Panx3, Orc3, Bub1, Megf11, Ube2f, Mcf2, Mrps2, Mid1,
Crot, Stat3, Phactr2, Sparc, Sdcbp2, Arhgap22, Slc22a12, Cby3, Ankrd2, F2r, Lrrc32, Galr1, Rasa4, Cenpq, Dpm3, Atp13a4, Rec8, Rhbdf2, Id4, Spon2, Rps13, Ptgr2, Lama1, Ifi204, Slc29a1,
Prkca, Slc6a9, Cntd1, Cul7, Pdzk1ip1, Pla2g7, Fnta, Ano9, Tnfrsf11b, E2f2, Foxd3, Galm, Cmtm7, Crtap, Baz2b, Dennd1b, Rgs10, ADH1C, Vpreb3, Nek2, Dtx3l, Aktip, Cep350, Commd5, MGC50722,
Tpp1, Tmem207, Atp6v0a4, Kif26b, Ttc12, Lonrf3, Arhgap36, Aif1l, Fhl5, Traf3ip3, Dbi, Mettl21a, Il17rb, Nsmce1, Zic1, Creb3l3, Plcd4, P4ha2, Prss56, Btla, Hyal3, Dhtkd1, Tmco4, Phospho2, Stat5b,
Serping1, Prlr, Ufsp1, Scara5, Zbbx, Gmps, Duoxa1, Slc38a4, Zfp202, Fkbp14, Ggn, Hlcs, Nlrx1, Cela1, Prdx6, Prr5l, Stk32a, Retn, Prelp, Slc36a4, Dnlz, Zfp423, Rnf185, Gckr, Dctd,
Phkb, Slc28a2, Mex3a, Fam178b, Pts, Tm4sf4, Tbc1d4, Cd274, Slc6a11, Col9a1, Slc7a6os, Isl1, Slc33a1, Bfar, Aldh16a1, Dmc1, Slc4a4, Axl, Fam149b, Erbb2, Cd8b1, Rabl3, Rgs1, Magel2, Serpinh1,
Hsd3b1, Tbxas1, Tmt1b, Greb1, Tmem128, Pipox, Zfp521, Art4, Nxph4, Rbm47, Irgm1, Mgarp, Gpld1, Pctp, Gabrg1, Cysltr1, Clcn5, Eps8l3, Abcg2, Ift52, Golt1a, Angpt1, Fstl1, Slc4a2, Bcl2l12,
Tnk1, Ret, Spry1, Clvs2, Dse, Grb10, Mpped2, Ttll3, Adamts12, Ampd2, Naga, Oprm1, Myl9, Fgl2, Aimp2, Fshb, Dach1, Wdr18, Fgf20, Fam199x, Selenop, Edaradd, Morn3, Mapk15, Med31,
Peg10, Galk1, Ldoc1, Atp11c, Rgs3, Cox6b2, Carns1, Cnmd, Btn1a1, Cripto, Ppcs, Vwf, Ciao1, Cav1, Itih5, Ppox, Calb2, Lhx5, Lmo2, Slc45a3, Ccl19, Poc5, Rc3h1, Yars1, Aox1,
Sox21, Fign, Rasip1, C5ar1, Stab1, Kitl, Ecel1, Tmem219, Rnpc3, Cachd1, Nts, Ikzf1, Mab21l1, Tulp4, Zbtb20, Renbp, Zfp608, Abhd15, Tmem205, F2, Cp, Nek5, Arrdc1, C14ORF37, Amy2b
